Organism: Mus musculus
Source: Gene Ontology annotations
Aspect: biological process
Evidence codes: IMP mutant phenotype

Genes annotated directly (1):
- Cdk20 (cyclin dependent kinase 20): acts upstream of or within, IMP (occurs in neural tube; has input Gli2) PMID:28817564; IMP (occurs in neural tube; has input Gli3) PMID:28817564

Further genes annotated to more specific terms (69):
Acp4, Angptl8, Anxa2, Astl, Bag2, Ccbe1, Cdh1, Chac1, Clec3b, Cln3, Cntn2, Cpb2, Ctla2a, Ctnnd1, Ctsz, Cwh43, Eno1, F12, Fmr1, Furin, Fuz, Gas1, Glg1, Gsk3b, Gsn,
Hpn, Hpse, Ift52, Ift88, Il1r2, Inpp5b, Ldlrad3, Lrrk2, Mbl2, Mdm2, Meltf, Mmp14, Myh9, Nkd2, Nlrc4, Notch4, Plat, Plau, Plaur, Plgrkt, Ppp1r15a, Prkaca, Prkacb, Prss37, Rasal2,
Rfx4, Rhbdd1, Rnf139, Rps6ka2, S100a10, Serpine1, Serpine2, Serpinf2, Snx12, Spon1, Src, Sufu, Tfr2, Thbs1, Timm17a, Tmem98, Tnp1, Tnp2, Usp17le

GO term: regulation of protein maturation
Any process that modulates the frequency, rate or extent of protein maturation.
Identifier: GO:1903317
Parent terms: is a regulation of gene expression; is a regulation of protein metabolic process
Regulates: regulates protein maturation
Child terms with annotated genes: regulation of protein processing (67); negative regulation of protein maturation (23); positive regulation of protein maturation (31); regulation of protein activation cascade (1)
